Sandhoff disease
Drosophila melanogaster, Alliance of Genome Resources disease annotations

A GM2 gangliosidosis that is characterized by an accumulation of GM2 gangliosides, particularly in neurons, and that has material basis in mutation in the beta subunit of hexosaminidase (HEXB) on chromosome 5q13.

Identifier: DOID:3323
Synonyms: adult Sandhoff disease; beta-hexosaminidase-beta-subunit deficiencies; beta Hexosaminidase beta Subunit Deficiency; gangliosidosis G(M2), type II; Gangliosidosis, GM2, type II (Sandhoff or variant 0); GM2 Gangliosidosis, Type 2
Parent terms: is a GM2 gangliosidosis
Evidence codes: IEA electronic annotation

Associated genes (3):
- fdl (fused lobes): implicated via orthology, IEA based on HEXB (Hsa), Hexb (Mmu)
- Hexo1 (Hexosaminidase 1): implicated via orthology, IEA based on HEXB (Hsa), Hexb (Mmu)
- Hexo2 (Hexosaminidase 2): implicated via orthology, IEA based on HEXB (Hsa), Hexb (Mmu)
